microRNA set: Dendritic Cell Differentiation
Species: Homo sapiens
Database: miEAA, TAM Function precursor

microRNAs (4):
hsa-mir-200a, hsa-mir-23a, hsa-mir-340, hsa-mir-34a
